Gene list: HP_HYPERCHLOREMIA
Species: Homo sapiens
Database: MSigDB 2026.2.Hs, Human Phenotype Ontology
Description: Hyperchloremia. The concentration of chloride in the blood circulation is above the upper limit of normal. []
Exact source: HP:0011423

Members (5):
ATP6V1B1 CUL3 KLHL3 WNK1 WNK4
